# plantar pad

Organism: Mus musculus
Source: Alliance of Genome Resources curated wild-type expression
Aspect: anatomical structure

Genes expressed here (15):
- Lef1 (lymphoid enhancer binding factor 1): (TS24, RT-PCR) PMID:19270025; (TS25, RT-PCR) PMID:19270025
- Dkk4 (dickkopf WNT signaling pathway inhibitor 4): (TS24, RT-PCR) PMID:19270025; (TS25, RT-PCR) PMID:19270025
- Krt79 (keratin 79): (TS23, RT-PCR) PMID:19270025; (TS25, RT-PCR) PMID:19270025; 1 more
- Gli1 (GLI-Kruppel family member GLI1): (TS24, RT-PCR) PMID:19270025; (TS25, RT-PCR) PMID:19270025; 1 more
- Eda (ectodysplasin-A): (TS25, RT-PCR) PMID:19270025; (TS24, RT-PCR) PMID:19270025; 1 more
- Tcf7l1 (transcription factor 7 like 1 (T cell specific, HMG box)): (TS28, immunohistochemistry) PMID:25038042
- Wnt10b (WNT family member 10B): (TS25, RT-PCR) PMID:19270025; (TS24, RT-PCR) PMID:19270025
- Uchl1 (ubiquitin carboxy-terminal hydrolase L1): (TS27, immunohistochemistry) PMID:30524266
- Edar (ectodysplasin-A receptor): (TS25, RT-PCR) PMID:19270025; (TS24, RT-PCR) PMID:19270025; 1 more
- Ptch1 (patched 1): (TS23, RT-PCR) PMID:19270025; (TS25, RT-PCR) PMID:19270025; 1 more
- Foxa1 (forkhead box A1): (TS23, RT-PCR) PMID:19270025; (TS24, RT-PCR) PMID:19270025; 1 more
- Shh (sonic hedgehog signaling molecule): (TS24, RT-PCR) PMID:19270025; (TS25, RT-PCR) PMID:19270025; 2 more
- Krt14 (keratin 14): (TS28, immunohistochemistry) PMID:36006534; (TS25, immunohistochemistry) PMID:36006534; 1 more
- Notch1 (notch 1): (TS28, immunohistochemistry) PMID:36006534; (TS27, immunohistochemistry) PMID:36006534
- Krt5 (keratin 5): (TS28, immunohistochemistry) PMID:25038042

Identifier: EMAPA:18507
Parent terms: is a metapodial pad; part of foot
